# GTF3C2 (general transcription factor IIIC subunit 2) (part 6 of 7)

Organism: Homo sapiens
Source: GTRD 20.06
Method: at least one ChIP-seq meta-cluster of the factor in the promoter, -1000 to +100 bp from the transcription start site

Bound genes, continued:
KLHL18, CAMSAP2, AP001266.2, ENOPH1, TNNT2, SBF1, RNF220, MIR5787, PRR12, AL121578.3, VPS53, MRPS31P5, COL25A1, ENSG00000275198, CAVIN1, MET, ENSG00000233711, KNG1, CUL3, TLCD4-RWDD3, PTPRZ1, WDR6, PDF, ENSG00000237008, ADAM1B,
LGI1, OLR1, FOXM1, PLXNA4, CD109-AS1, DNER, CCDC59, LACTB2, ENSG00000215349, CDR2L, ABCB5, RNU4-63P, ENSG00000257954, DESI1, PRELID3BP5, ABAT, ENSG00000254271, SLC25A18, ZMAT4, IDO1, IL32, HDAC5, UBIAD1, RNU6-90P, ZFAND6,
PLAAT5, PPARG, MICU2, RNF10, XRCC4, LIAT1, ENSG00000251131, PFKP, NCK2, XPO4, OLA1P2, LOC105371240, KNSTRN, AC026124.2, RGMB, RPL31P21, TM4SF18, DSG1, AC093512.1, THAP7, PLA2G10P1, DAO, CA12, ENSG00000213483, WDR17,
ENSG00000256028, NIPSNAP3A, AC068790.6, PEX11G, ALDH6A1, ENSG00000250398, ENSG00000255443, CFAP300, ENSG00000230079, NRIP3, MT1P3, AC138393.3, HNRNPU, ENSG00000275942, TBC1D3P7, LIMS2, LINC02202, LARP7P2, NDUFB5, ENSG00000260113, AMOTL1, ENSG00000250349, RPL7L1P2, RAB4A, RALGPS1,
RPL8P3, NMT2, NPC1, GLULP4, ARID3A, PTGR1, ENSG00000278026, GORAB, GAR1-DT, ENSG00000275395, MARCHF5, ZNF510, GMFG, ENSG00000240107, CEP89, PLEKHA4, ABCA4, ENSG00000249068, KLHL8, HECW2, RMC1, DHFR, TDRD7, TTLL4, LOC122526780,
ELP2, CDK10, KNTC1, AL139099.4, ENSG00000172974, ADAR, RNU6-678P, TTC39B, AL450344.2, DNAJC18, ENSG00000260618, HNRNPK, AL021408.1, SLC38A6, TK1, ZPR1, ENSG00000248127, C5, FLVCR1, FCHO1, LINC02593, AC087477.3, CDH3, STX10, AC010761.5,
LINC00477, PRR7, NDUFB2-AS1, ENSG00000224441, CDH10, KDM4B, RAB8B, CISD2, ENSG00000243300, HSD11B2, ENSG00000254949, PRDM8-AS1, NCOA1, TTC23L, RASGRP1, ENSG00000242634, AC008080.2, MGST1, STUM, PAMR1, CYSTM1, LAMTOR3, ENSG00000224032, MGLL, ALKBH5,
ENSG00000279708, MIMS2, ENSG00000224043, SYT6, LINC02868, TSHZ1, SHOX2, ENSG00000251450, ATP12A, MOSPD3, SAP30, ENSG00000267648, SKA3, LOC105371335, ENSG00000248705, TTLL13, TM6SF1, ZNF561, ZNF345, LINC00857, ZNF668, FHL2, CYB5R5, GCSIR, DHPS,
HSPB2-C11orf52, AC233309.1, ENSG00000280396, RN7SL169P, AL357314.1, VPS50, SULT2A1, USP38-DT, RNU6-970P, ZNF655, ENSG00000241907, ENSG00000241416, RNA5SP514, INTS4, CMPK1, RPS12P6, TARS1, AFF4, UNC5C, CSMD3, SEMA4D, RNF103-CHMP3, ZNF430, LOC101060067, SAXO2,
GLIS3, EIF1AX, HENMT1, CHMP4C, SLC13A2, ENSG00000272195, RTEL1-TNFRSF6B, C2orf92, SYTL1, TCL1A, SPN, ENSG00000226859, ANKRD39, AL592295.4, GCC2, ENSG00000277572, AC026691.1, IL17RC, MIR4457, AANAT, SDAD1, ACTR3-AS1, LAMB3, RNU6-1234P, PPP2R5D,
CDH4, PPP1R3D, FADS2, MT-TE, USP16, AC005523.1, ENSG00000226608, PYROXD2, LRRC37A16P, RPL31, AC004975.2, MYO15B, PLLP, ENSG00000213433, MIR5188, ADRM1, ENSG00000255704, NRSN2, ZBTB49, PRKAB1, SPRTN, ENSG00000218226, MTG1, PINX1, GPR83,
IKBKE, AC005479.2, NR2C2AP, MRPL58, PSMD10, ENSG00000266302, RNF32, MANEAL, OPCML, ENSG00000283023, SNX25P1, SHOC2, AC092119.3, ENSG00000269145, EXTL2, ENSG00000225422, LINC01162, ZNF98, PGBD1, CHMP6, SPTSSB, ENSG00000225814, LDLRAD3, MGAT5B, SSR3,
CCNB1IP1, ENSG00000269118, CD300A, LOC107984643, RNU6-733P, ENSG00000229334, IPO11, AC025437.4, SLC9A3-OT1, SERPINB6, BMS1P4-AGAP5, FO393419.2, CENPN, CDT1, PDCD6IP, TMEM72-AS1, SACK1D, DNMT3A, ENSG00000259405, HPS6, LMAN2L, AC104461.1, ENSG00000249996, ENSG00000227621, RBBP4,
GASK1B-AS1, ZNF490, SLK, CHN1, ENSG00000259322, AC112187.3, CHD1, ENSG00000252139, NDUFAF4, FBL, TAF6, APOBEC3G, ABCG2, RNPEPL1, MT-TH, RPL27A, VASN, ARL2, SSPN, LBR, RNA5SP434, AC008443.4, SP3, MRTFA, KRABD1,
METTL15, TRAPPC10, GPR87, HACD3, ENSG00000267595, BRPF3, ADORA3, CD276, WASHC5, ENSG00000283430, EDC3, ZNF174, MIR4281, ENSG00000264860, CHST12, ITLN2, MIR548K, DAGLA, HTATIP2, AFF3, PIGS, SULT1C2, GPAM, SUSD5, RSBN1L,
OCM, PHIP, ENSG00000257818, ACTR1A, ANKHD1-EIF4EBP3, ENSG00000278543, AL445288.1, HMGN2, ENSG00000224555, CLCF1, PIM1, WSB2, ENSG00000240875, GGA1, CST6, PTS, RN7SL208P, RERG, NKTR, UQCR10, OSTF1, LINC01524, AK3P4, ISG20L2, EIF4G2,
RNF14, NHSL3, PPP1R1C, GOT2, EHMT1, CCDC171, INTS1, GINS3, AC100823.1, AC091045.1, TUBB3, GRIA2, ALDH2, ITPKB, KLHDC9, IDUA, MIR3681HG, CCNG1, NUF2, ENTPD1-AS1, ADAMTS16, CBX3P2, DLX4, SLC34A2, ENSG00000174678,
RNF167, KIAA1217, MYBL2, SNORD60, GLI4, SLC12A6, SFPQ, NR2F6, RAB37, AC026401.1, DDC-AS1, PGM2L1, KIAA1210, BANF1, ACTB, TADA2A, ITGA2, CFAP263, ST7-OT4, LOC101927141, ENSG00000259191, KRT7, BECN1, NTMT1, KRTAP6-1,
AL583805.2, DYNLT1, TUBD1, OR4G3P, ARPP21, MAPK8IP2, SPIDR, LINC02873, NTM-AS3, FRG1, ENSG00000225039, NLRP12, IMPA2, EZR, AC116348.3, APLP1, HNRNPF, SELENOW, AC009118.3, RNF187, RNU6-1, PALM2AKAP2, PSPHP1, LINC00847, ENSG00000269471,
OR8B8, LOC100421658, DDX59, PCDH1, INCENP, MRPS5, DRC11, ENSG00000231726, ATF1, SCARNA13, RN7SL242P, MLST8, METTL16, ARRDC3, H2BC14, GNE, GALNT16, MELTF, FAXDC2, SIAE, ANKRA2, RPL37P20, TMEM114, ENSG00000275033, ENSG00000232081,
TDRP, SHC2, DCTN6, CDC42BPA, ENSG00000200741, ENSG00000224167, MFF-DT, ACO1, LOC105372146, ELMOD3, SNORA7A, TSHR, ENSG00000272969, AC008083.3, ENSG00000197744, PALM, CCL23, ENSG00000255835, GAPVD1, LOC105374409, ZC3H7A, ZKSCAN2, IPO4, RRAGC, ENSG00000267475,
RALY, ENSG00000267561, ENSG00000259763, IQCN, ENSG00000214405, MLPH, NKILA, TMEM259, PTPRN2, POU2AF3, LSM14B, ENSG00000260944, RPL23AP57, C2CD4A, MIR152, NFE2L3, NTAN1P2, UCP1, TBC1D19, STRIP2, RN7SL333P, GHDC, AL359182.1, PPP1R14B, ENSG00000230530,
TEX26-AS1, HKDC1, LOC339666, EVA1A, AC008957.3, NR2F2-AS1, HIST1H3B, SMURF1, AC006157.1, ZNF692-DT, DNAJC10, ENSG00000274381, SOCS3, ENSG00000267314, RHCE, MIR6715A, PRADC1, SULT1A1, FAM110D, SLC36A1, ENSG00000224971, TROAP, ENSG00000249014, SGCA, ENSG00000267261,
RPEP1, COQ2, CHCHD7, FRZB, GTF2H1, MGAT1, TMEM131L, FKTN, EXTL1, ALYREF, RCL1, RAB42, CLPP, ZNF799, OVOL1-AS1, L3MBTL3, MDM2, RPL13P2, RNU6-925P, CWC15, AXIN1, C15orf61, KCNJ5-AS1, NUDC, MTRF1,
ATP6V1D, ENSG00000257021, LNCHR1, SLC4A10, NOP14, WDR26, RAPH1, SOX4, RAB23, ENSG00000151067, MAP4, HSDL1, YWHAG, CTSV, RIN2, CHTOP, AC007570.1, LINC02774, EOGT, GTF2F1, GTF3C4, ENSG00000278113, RN7SL1, TMEM132E-DT, SPRED3,
AC026495.1, SAXO3, COL1A1, GNPTG, AC126323.6, CMTM1, AL049539.1, SLC7A7, PACRGL, RNU6-602P, ZNF181, TTC16, ENSG00000230641, MIR3908, SLC9D1, HMGN1P12, MRLN, NDST1, ENSG00000226652, LOC100421259, SIRPD, ENSG00000264373, NR2F1-AS1, ANKUB1, LINC00189,
RHPN2, ENSG00000232298, APBA3, RFESD, NSMAF, TMEM212, FAM133B, RPL29P34, AGK-DT, MIR759, PRKAR2A-AS1, MASTL, GSTO2, MRPS22, VPS51P4, PRKCQ, ENSG00000251508, LOC101929227, PIGX, PSKH1, GTF2IRD2, TEX10, RNU6-1216P, HSD17B4, LINC01271,
EMX2OS, LINC02532, MAP4K4, PDAP1, ENSG00000229658, AKAP13, IDI2, FOXF2, RPS29, RFXANK, MACROD2, DSN1, ANXA6, LINC02356, ENSG00000232757, NELL2, ZNF768, IL12A-AS1, RNU5A-1, ENSG00000261595, AC078802.1, CALHM5, PYGO1, IRF4, TIPIN,
MATN2, FAM167A, DPP8, FAP, WDR31, ENSG00000261242, UBE2Q1, ENSG00000259370, TBL3, CFAP206, SNRNP40, ENSG00000223734, AC020765.2, ENSG00000240652, ENSG00000273106, AL356859.1, RNU6-976P, AC011374.2, NME1-NME2, GARRE1, ENSG00000203497, NUCLEOLIN, FRA10AC1, AC020743.1, IRS1,
STX16-NPEPL1, ENSG00000230571, ENSG00000229182, ANKRD37, UQCRQ, ENSG00000205534, ENSG00000235084, HOXA3, GADD45GIP1, USP32, AC026462.4, ANKRD36, ENSG00000232553, CCNT2, AL391097.2, ZNF696, AL713965.1, MFSD8, PSMC3IP, KIFC2, SLC30A4, GNL1, AC007566.1, AC099567.1, NPRL3,
RBM38, BPIFC, AK4, ENSG00000270775, SAMD13, RPL35A, ENSG00000270434, THRAP3, AC090826.2, CCNY, RALGPS2, AC123595.2, ADRA1D, KRT18, AP000721.2, AC011455.1, AKAP9, FAM229B, TMEM18-DT, BUD31, LOC105371712, KDM1A, MAPK6, PKP4, AC009779.5,
SCFD1, AC092718.4, ENSG00000278333, IFI16, XKR8, ENSG00000224322, ZNF580, SRP14P3, VANGL1, EBF2, LOC100288097, PIM3, CRTC3, SPEF2, RGS19, ACSS2, ZNF583, WIPF2, PRPF38B, FTH1P29, PLCXD3, HOXD10, MYL9, GTF2IP12, TAFA3,
MIR34B, NKAP, LOC643307, TAMM41, SAMD5, PEX12, KIF17, ATAD2B, SGCD, CHADL, TAF1L, SGSH, LOC124900283, AL132765.2, ENSG00000254635, ENSG00000232098, DNAJA3, RNA5SP531, RABGAP1, RN7SL167P, TCP11L1, GTF2E2, ENSG00000213888, ENSG00000273234, SLC22A23,
LINC02963, KHDC4, PAK1IP1, GLRX5, TET2, SPON2, SNORA67, ATP6V1G1P2, ENSG00000181741, SEPTIN7P10, DUT, AC080013.5, AC017100.1, NPM2, S1PR2, RMI2, ZNF346, HEMK2, CMPK1P2, FOXA2, CEP68, ENSG00000232946, HARBI1, AC002310.2, LRP4-AS1,
DCXR-DT, ENSG00000263748, AC015912.3, HAAO, DNASE1, LSM12, PI4K2B, IGKV1D-43, ENSG00000213601, UACA, CFAP410, FAM3C, AC009097.4, ENSG00000220585, EARS2, ENSG00000279209, AC114730.2, EBAG9, KLHL3, ENSG00000233524, ENSG00000233010, ENSG00000264907, COQ6, PLXNA2, KRT18P2,
BTBD3, ERI2, HNRNPM, GID4, ARRB1, NKPD1, MED1, UQCC6, ENSG00000253273, MIR4711, LOC390251, SEH1L, ENSG00000255236, ANKRD19P, CCT6P3, RFT1, AC012456.1, NOP16, ENSG00000197912, INPP5D, WHSC1L2P, VGLL4, PTGER4, GM2A, HIVEP3,
NXPE3, KATNA1, BAIAP2L1, MESD, ENSG00000223791, RNU6-750P, TSKU-AS1, ENSG00000226445, ENSG00000276949, ZBTB25, AC005580.1, TXNDC17, AGRN, GLB1, PFAS, LINC02293, NT5C3B, DET1, TRBV6-5, ENSG00000259675, SCARNA7, GPI, ENSG00000250634, ENSG00000235338, PHF8,
OSBP, NUDT11, TRBV6-8, ENSG00000232925, DNAJC6, ENSG00000249565, LINGO1, ZBTB1, MIR17HG, AC139491.3, LCT-AS1, RAB3IL1, LOC100287290, RNU6-667P, ENSG00000237274, AC022182.1, PLEKHG2, ENSG00000187172, ENSG00000213232, WNT5A, DRICH1, RAVER2, TZMP1, INTS10, ENSG00000259848,
DAG1, STARD4-AS1, CD151, PPP1R12B, LSM14A, NMT1, QTGAL, TMEM67, AC009487.3, CD72, ATP1A3, FMR1-AS1, MYMX, ENSG00000266648, FOXD2-AS1, CHERP, PPP6R3, BICRA, SOD2, TOE1, RCAN1, RAB43, SUPV3L1, ENSG00000183688, CLU,
GRPEL2, PRICKLE4, DOCK7-DT, RNU6-125P, GALP, TMEM131, ENSG00000236044, PCSK1, ENSG00000258785, TP53BP2, ENSG00000264663, ENSG00000251204, PDCD5, MAP3K15, ENSG00000105793, CNGB1, MYBL1, USP18, VPS41, BFSP1, ENSG00000259832, YIF1A, ABI2, FRS2, TMED8,
LINC01121, GPIHBP1, CEP83, ADD3-AS1, MAMSTR, TARBP2, ZNF711, TXNIP, CDC14B, ENSG00000255508, CKM, ENSG00000228430, ENSG00000232063, ARFGEF1-DT, PROSER2, ENSG00000257800, ENSG00000243007, AC011495.2, ENSG00000253800, SYCP1, RNU6-572P, ENSG00000227718, NKAIN3, MAP3K7, CRIP2,
SNHG16, AC007603.1, DENR, RBM42, BCL2L1, ABHD2, RPL38, SACK1G, GEMIN7, RARRES2P6, GNPDA1, WDR47, STIM1-AS1, IGF2BP1, LINC00945, DPY30, ZNF277, ENSG00000282682, ENSG00000225530, AC024614.4, C2orf15, SCAF8, ENSG00000261239, TRMT2A, PWWP3A,
DYRK3, TBP, ZNF121, SIGIRR, CACNA1G-AS1, HGFAC, FABP5P3, AC008781.3, DIS3L, BEND3, ENSG00000279176, PEX26, SLC39A6, TECPR2, AMIGO2, LENEP, PPP2R3B, XKR9, ATF7IP2, MCM5, MIR4522, MIR191, LOC124900555, TFAM, ENSG00000234265,
CCDC9, SLC25A35, ENSG00000279584, NXNL2, ENSG00000242507, DUSP8, DGKI, CHMP4B, DLG2, OLFM2, ENSG00000259308, N4BP1, HNRNPDL, AC004160.1, KIF19, AL139288.1, LINC02875, SNU13, MAGEC3, SMPD1, NACAP10, ENSG00000232793, TSC22D1-AS1, DNAAF4-CCPG1, APOC1,
ZNF415, ENSG00000226355, CCDC73, KANSL3, ENSG00000223595, ENSG00000231353, SLC24A1, CTDSPL2, CRTAP, ENSG00000203804, UNKL-AS1, LOC124900375, ENSG00000271180, CDC26, MIR449B, YTHDF3, BIRC3, UBAP2, MERTK, AL136301.1, OTUD1, ENSG00000228917, TNS1, AL355483.3, MRPS18C,
ENSG00000272921, PCSK2, AL450263.1, ENSG00000236677, ENSG00000216753, LOC105374796, ALS2, RN7SL297P, SLC4A8-AS1, TRMU, ELAVL2, ENSG00000277460, ENSG00000213160, GOLM2, CLNS1A, RPS2P20, HOXB-AS4, LHX6, MTMR7, ATP5PO, SNORD13D, RETSAT, HHAT, AC091614.1, GCSHP2,
ANKRD18B, AC106028.2, ENSG00000234177, PLSCR2, PTGR2, ENSG00000259053, KRT18P58, MAP2K6, ENSG00000234534, PEX6, CYP51A1, ENSG00000253362, ARFGEF2, KRT18P46, ENSG00000228918, RPAP1, ENSG00000279469, RPL21P76, PRPF8, GARIN3, ZNF688, CORIN, ENSG00000276859, SULT4A1, ENSG00000241641,
ZNF329, ENSG00000235102, RNU6-819P, MBD5, CYTH3, NDUFB6, TFE3, MT-TW, KRT19, MLEC, ENO1P3, ZDHHC14, KDM4C, CDCA7P1, CACNA1D, AC022164.1, CFAP54, ENSG00000270188, LINC00343, C7orf78, MZT2B, PIK3CB, AL359636.1, ENSG00000212127, VPS35,
ADAT3, MIR4258, NEK9, DOP1B, MAP3K6, LZTR1, AC106820.4, AC026471.4, AC011500.3, POLM, RNFT1-DT, TOPBP1, C14orf132, STMND1, RNF24, E2F6, MMP17, MCIDAS, AP006219.1, LINC02097, PSME3IP1, CDC25B, ZNF627, ENSG00000213368, SLC12A9,
ENSG00000261429, PRPF38A, AC069185.1, MYPOP, FSTL3, PPP4R3B, MIR933, CARMIL3, NTF4, ENSG00000258082, ABCA7, PSMA2, ARFIP1, ENSG00000231228, PIAS3, ENSG00000267059, ENSG00000236054, ABCC8, MIR6806, EPHA2, BEST3, CT75, POGK, TCF24, ENSG00000272645,
APBA2, LINC02230, AL590705.1, CIZ1, TJP2, SLC2A5, MIR4437, MIR124-2, WDFY3, RPL32P30, BBOX1-AS1, AC000120.1, GATD1, ENSG00000279591, CPEB3, LARP1BP1, P3H4, TRIM67, RAB14, ROR1-AS1, RNU6-1332P, TMEM92, USH1C, CSRP1, SNORA63,
ETFA, DPH6, ULK2, OR51D1, SNX16, RGL3, ZNF283, ENSG00000256672, PLPP1, MT-CYB, AC061975.1, ENSG00000270761, ENSG00000277941, ZHX3, ZNF41, UMOD, ZNF735, SOX13, GINS1, PPP2CB, TAF1D, ENSG00000277867, LINC02737, MIR874, SASH1,
ENSG00000270718, ENSG00000234062, RPL26L1-AS1, RPS12P31, AL008719.1, WRAP73, AOAH, AC009163.7, SLC31A1, DDX4, SYNGAP1, DIMT1, RNU5E-9P, ORC2, LINC01547, ENSG00000279865, ALB, NCOA3, PRKCG, ENSG00000275645, ENSG00000265168, ENG, ENSG00000234800, ZFP64, AL590714.1,
AAK1, DENND3-AS1, AL606468.1, METTL9, SLX4IP, LOC105376805, SPINT2, LINC00624, AC091153.4, TRAK2, AL355483.1, MROH6, LOC101927269, CYP4A43P, INTS11, LRRN1, CDC34, NEUROG1, ENSG00000235058, ENSG00000233974, ERMAP, ADAMTS9, ENSG00000229931, RPS20, AC134349.1,
PSCA, ENSG00000260240, TYMS, MTF2, LOC101927769, AC106900.1, ME3, CTDP1, MANBAL, ENSG00000253893, PPP3CA, ARL6, ENSG00000184220, MLXIPL, NET1, ENSG00000276673, SNORA73A, MRC2, ENSG00000270411, DPH7, ENSG00000279660, JHY, LOC100418885, TLE3, EPB41L4A,
LOC105370061, EFR3B, PSMB2, ENSG00000234016, ARIH2OS, PCDHGA3, SNX29, AC125603.3, COX6A1, BRDT, GRTP1, NUTF2, ENSG00000198948, RNF215, PSAT1, CYB5R3, ENSG00000232354, RN7SL180P, RNU7-123P, STAG1, MTMR1, CTAGE1, ZNF408, MARK3, AC073842.2,
RPL41, PARP12, RN7SL385P, PDCD6IPP1, CBX4, PCYOX1L, SNORD58A, SOCS4, ENSG00000248347, SHC4, PCNX1, COL6A1, SIX2, KMT5AP3, SIN3B, NXT1, SLC44A3, SVIP, MSL2, FFAR4, BTN3A2, MIR5094, DOCK4, AKAP3, ZNF326,
RNY4P20, NBEA, PCYT1A, AQP6, METTL25B, FBXL14, CEP164, CCNC, DPYSL2, TNFRSF18, CTBP2, RPS11P2, LINC00921, SCMH1, MIPEPP3, ENSG00000278342, SYT5, FMNL2, HERPUD2, AL583856.2, AL513211.1, MIF, GABRP, AL390254.1, ZDHHC22,
NUB1, KDM7A-DT, RNF17, SRRM3, TSC22D4, TSSK3, KCNK6, PPP2R2D, RNF4, ENSG00000228404, AC022405.1, ENSG00000206417, ENSG00000253329, ENSG00000271581, SLC12A4, PDE3A, MRPL32, NABP1, ENSG00000225806, GIMAP3P, ENSG00000251001, AC068473.5, AC007922.3, ENSG00000282885, MLLT10,
FAM32A, DNAI1, MT3, DCLRE1A, ENSG00000260641, FASN, AKT3, SMIM2-AS1, ECE2, ENSG00000250966, OR2Y1, AP002439.1, ENSG00000232504, TRMT6, ELOVL3, JAG1, TIMM23, PABPC3, MCAT, ANTKMT, AL157392.3, LINC02059, COX6B1, REEP6, LRRC4C,
METTL26, NRARP, ABHD3, PIGO-AS1, ENSG00000249786, NEK10, GGCT, SLC17A2, TMEM150B, TTC17, ENSG00000231293, ENSG00000226386, ZMAT3, BPHL, ENSG00000258290, STAMBPL1, AC012038.1, B3GALT9, DAB2IP, WDR5, NCSTN, RPL12P12, SUPT6H, CALM1, SLC51B,
ENSG00000261303, SYNC, LINC00174, LOC124900192, SNORA57, SLPI, TSPAN5, TTC39DP, TMEM14B-DT, ENSG00000283229, ZSCAN23, SLC40A1, CFTR, KRT41P, UNC80, RNA5SP185, ENSG00000225969, ZNF706, ANKRD45, ING1, PIP5K1B, RPL6P28, TIMM22, OGDH, DMGDH,
ATP6AP2, SLC38A9, ENSG00000259060, RBM12, NOG, TTLL7, ZER1, SMC4, INTS12, ZNF610, MTND4LP26, RPL36P12, MOB4, PSMD1, GNPAT, SNORA51, AC242426.3, KBTBD11, RTL8A, SEMA6A, USP39, DYNC1I2, GSEC, U2SURP-AS1, CHKA,
PGM2, AC091271.1, UGDH, RNVU1-7, VASP, TMEM169, SLFNL1, TAT-AS1, ZNF335, ZNF730, AC093734.1, PBX1, DSG2, DPAGT1, OPN3, HSP90AB1, ENSG00000235945, ENSG00000267376, ENSG00000244559, SLC25A51P2, B4GALT1-AS1, TOPORS, ATP5MC1, BCAR3, DYNC2I2,
UFSP2, CDC25C, VAPB, ENSG00000226701, WDR83OS, RNU6-1107P, AC013726.1, AL136982.7, SHQ1, MAIP1, NDUFC2, FER1L4, NDUFA11, PCDH20, OR5A1, SETD6, TMEM50B, HERC1, ALOX12B, URB1, BSG, VPS26A, PIGP, ENSG00000283376, EPHB1,
SNORA24, ACSF3, RNY1, C4orf36, AC022098.2, GLI3, MRPL57P7, ZNF84-DT, AGTRAP, TTPAL, ENSG00000230243, ALMS1, OVOL1, HNRNPA3, CTSZ, ZNF35, H3P30, SNORD36B, ZNF621, LIPH, TCTN1, ASB18, GARS1, ENSG00000236388, ENSG00000253865,
ADAMTS6, ATP6V0D1-DT, HAUS6, SLCO6A1, LOC102723701, RNA5SP190, PIK3R2, CSE1L-DT, PPDPFL, H4C13, RNU6-1236P, STX18, MTFP1, WASHC4, TRNAU1AP, MAST2, LOC107985020, SRC, RNU7-94P, NFATC3, MGA, GNB5, LINC00640, C5orf24, U2AF2,
PTGFR, MRS2, SRFBP1, TP53, ENOX2, SMIM29-AS1, FAM237A, LRRC8B, MTND4P16, MCRIP2, DDHD1, ENSG00000279138, ENSG00000228901, ZNF230-DT, DEFA6, SCARNA16, ODAD3, ENSG00000280340, ENSG00000254332, ENSG00000251151, IRAK2, ENSG00000272135, FEM1B, ENSG00000259661, ENSG00000230271,
PCGF6, HSPB8, MIR320A, MRAP, EI24, MPV17L, OSGEPL1, ODF4, SESN1, AGA-DT, PRRT1B, ENSG00000260441, MIR1208, STPG4, SH3D19, ADGRD1, WDR7-OT1, B4GALNT2, ADORA2A, TMEM242, ENSG00000215440, AC138207.4, SNTG2-AS1, AC027796.1, PLIN2,
RNU7-81P, ZNF571, ENSG00000271606, ENSG00000274693, ENSG00000265818, ADAM10, PDIA5, AC005740.4, PRXL2A, SLC2A8, KXD1, ETNK1-DT, KRT8P12, CCDC138, ENSG00000214003, CRISP2, ACLY, ENSG00000248799, CWF19L1, USP34-DT, CXXC1, PAXBP1-AS1, CES3, VASH2, VPS26C,
ZNF385C, PRRC2C, ENSG00000259725, ARID4A, NETO2, FAHD2A, POLR2B, ENSG00000265028, ENSG00000237138, CNIH3, TRIM11, ENSG00000261072, PDE11A, RORB, RBMS2, LOC124900349, ABHD15, ENSG00000276923, ATP6V1C1, RB1, RBFOX2, FNIP2, GRM4, CFAP20, MRPS16P3,
ENSG00000279135, TMBIM6, TNFAIP8, AC108025.1, GCH1, TRIB1, KCTD6, DMWD, CCDC13, PAQR8, HNRNPA0, DEK, CCDC85A, NOB1, RPL17P1, TMEM51, ARHGAP35, PPP1R13B-DT, RNA5SP218, SPART, PLEKHH2, RN7SL679P, MOK, DHCR7-DT, ARHGAP42,
KCNV1, LCLAT1, ZNF341, HEATR5A, RNU6-634P, AC010205.1, CCBE1, COL6A4P1, RNA5SP274, ENSG00000245958, SCAND1, TGFBI, AC013394.1, RNU6-912P, JMY, STARD6, ENSG00000251584, NR2C1, SAR1A, UBOX5, KNOP1, RACK1, FNBP4, ITIH5, AL158147.1,
SLC16A6, COMMD3-BMI1, ITGB3, CDKN2AIP, CTIF, ENSG00000224149, OSBPL5, NLRP4, ALKBH1, LOC124904403, COL20A1, ARPC5, ENSG00000260382, LINC02569, PNMA2, ZBTB7C, EFHB, JTBP1, LINC01574, AL121580.1, HLA-F, AL589765.2, LIFR-AS1, ZNF622, CDKL1,
ENSG00000245552, ENTPD6, NPLOC4, RNF150, IFT80, ENSG00000229357, BIRC2, ENSG00000258941, TMA16, RIC1, AP004550.1, KPNA4P1, CYTH2, CFAP43, ENSG00000261348, MCM3AP, ENSG00000259579, ENSG00000228305, AC012103.1, ABHD13, SCAMP5, SKIL, ENSG00000232815, CCP110, CKB,
ACSM3, PTGS1, PIP4K2C, AC107976.1, ORAI2, ENSG00000253390, EMG1, ENSG00000279799, CCNDBP1, DDX25, MT-TP, PDGFB, UNKL, RHOT1, CAPN1-AS1, CRTC2, ENSG00000213569, AL121655.1, ENSG00000237249, FAM120A, PRMT2IP, RNU4-80P, TINCR, ENSG00000228015, PAX6,
EHD1, ZNF37A, PAQR3, KALRN, OSMR, AC092803.1, FOCAD-AS1, MLLT3, MAPK3, BCL2L11, SNX1, PCBD2, SIRAL1, CNTNAP2, RAB8A, POU5F1P4, PRPS1L1, ENSG00000258881, TUT7, LTAP1, AC064852.1, NDUFA12, MAPK7, LINC01091, CTSD,
AC097532.2, AC004233.1, PPFIA3, ENSG00000229694, TPD52L1, RNU4-2, PPM1L, H2BC12, TMEM45A, HDAC6, DNAH14, RTN4RL2, ATP6AP1-DT, GOT1, LINC01844, ERICH2, ENSG00000257390, ENSG00000211674, ZFAND2A, AC087623.3, ENSG00000241738, CNR2, AC027088.2, ZFAND3-DT, SLC39A13,
HDHD2, RAB17, TDP2, NFATC1, MAFB, RAP2A, SNHG17, SPOCK1, CCNF, TGIF2-RAB5IF, UHRF1, YAE1, GSTO1, RPP14, FAXC, CAV1, AK5, AC090425.3, LRP8, SQSTM1, SFXN1, DLG4, ENSG00000255679, SMARCAD1-DT, PABIR1,
LINC00426, MACF1, GET1, KLHL2, CMTR2, ST6GALNAC3, RNF144A, AL353708.3, PPP2R5A, SSX7, TSPOAP1, ZNF620, MAMLD1, STING1, IGFBP4, DDRGK1, ANKRD13C, AL772155.1, FBXL13, BEND5, AC098614.1, TRIM14, MIR132, MPND, CNOT6L,
BOLA3, TESK1, DRC4, SLC25A23, PRDX1, ENSG00000279886, RUNDC3B, LINC02961, ENSG00000254418, EXOSC8, RN7SL693P, CTNNB1, RNU6-285P, ENSG00000256206, HMG20B, UBE2I, STAM2, ENSG00000234076, ARRDC3-AS1, ENSG00000234323, HPCA, EXOC6B, MTND1P34, FPR1, POPDC3,
ZNF542P, AC026369.2, LARP4, SNHG12, FAIM, SGCE, FNDC3B, MAPK6-DT, FAM47A, MIR4757, ENSG00000279604, CCDC146, ENSG00000178654, MAPK14, ENSG00000269025, ARHGEF10, SPRED1, YWHAE, AC011726.2, JPH2, C2CD3, LNPK, CFAP251, ENSG00000224806, EIF2S3,
DUSP16, AP001172.2, ENSG00000261427, ENSG00000197214, ENSG00000224063, FLNA, KMT2E, ZSWIM9, SPNS2, ENSG00000258665, RBBP4P2, CTH, P3H2, NACC1, ENSG00000233347, THRAP3P1, FOXL1, AC137590.1, AC124069.1, ATP2A2, EME2, DCLRE1C, ENSG00000257169, CDHR2, NBPF11,
BDH1, BNC2-AS1, ENSG00000232185, DPM3, TENT4A, CDH18-AS1, ENSG00000180105, DBNL, STRN4, SDHAP1, HSDL2, PAK2, ANAPC15, LYPLAL1-DT, HAPLN2, DENND3, AC016405.2, ANKMY2, AC034213.1, Z94721.1, ESCO2, SMIM20, TOMM34, ENSG00000259461, ENSG00000261197,
TMEM109-DT, CAB39, LTBR, SNORA77, SNUPN, TMEM106C, CDK4, ENSG00000213703, RAB28, ADGRB2, MAFK, GEMIN4, LINC01206, MOCS1, AC004771.3, TMEM255B, IFNGR2, TPRG1, AC018558.2, ENSG00000159216, RPRD1B, ENSG00000226268, CHPT1, ENSG00000224086, TFR2,
THOC2, LRIG2, SCAPER, CD99P1, MMP19, ELP5, ENSG00000272556, ENSG00000241661, BRINP2, BST1, C1QBP, ENSG00000260445, TRIP11, ENSG00000223653, AC092155.1, AC018616.1, PIANP, PLAC9P1, ENSG00000255568, ENSG00000225221, INPP5F, GDF5, IRX2, CATSPER2P2, ENSG00000196605,
ENOSF1, PNN, YWHAH, NREP, LINC00540, COMT, RDH13, JKAMP, TWF1, ATP5F1C, LINC00327, ZNF721, BKGD, PXDC1, RNY1P15, PARP10, EMC7, PXMP2, SLC5A6, FAM234A, AL136376.1, LRP3, ENSG00000233792, MITD1, GSTM4,
MIR124-2HG, ZBTB22, C8orf48, DNA2, ENSG00000259630, ENSG00000251203, ABHD12B, SEC14L1, SNORD13P3, AL136309.4, RAB3IP-DT, TENT5B, KCNC1, RNA5SP481, LGMN, AC006111.2, RAB5IF, WDR90, MAP2K5-DT, MARK2, LOC390846, RNU2-27P, MYO1C, GRM3, CPA1,
CDKL3, SNORD63B, ENSG00000213376, RABGEF1P2, CRYZL1, TEN1, NIPBL, ZNF579, ENSG00000250391, AL391834.1, TRIM13, NUP98, SEC61B, SLC30A10, ALDH3B1, EXT2, AC005726.1, ENSG00000271657, RCC2P5, CLEC16A, CCDC47, TSPYL6, AL391497.1, MTND3P23, LINC02396,
ENSG00000280212, AC084824.3, AC073655.1, ENSG00000242198, ENSG00000279035, RCAN2-DT, AC007370.1, MKRN7P, PPHLN1, RN7SL163P, ENSG00000276141, EPB42, FAM66B, ETV4, GCK, YWHAQ, LOC102723364, TNKS, ENSG00000258352, TLR12P, CBLL1-AS1, ENSG00000265031, CEP15, ENSG00000227842, MIR647,
CDH13, LINC01962, MIR5683, ZNF273, B2M, ZNF595, LSM2, SGMS1, RHBDF2, NFAT5, RBBP9, ENSG00000258590, MIR548D1, LOC100129456, ENSG00000279700, CELSR2, NOTUM, MRPL48, KCNMA1, MAPK1IP1L, ITGB3BP, BAG1, RPS9, XRCC1, SNX33,
E4F1, RPL23AP51, RPS2P54, FANCG, RASSF8, PRSS27, SLC8A2, PDXP, ENSG00000236008, AC108051.1, MTATP6P20, KLHL31, MEA1, ENSG00000273252, RN7SL432P, ENSG00000253549, ENSG00000281721, SKAP1, ZBED3-AS1, ENSG00000254310, ABCC1, BHLHE40-AS1, ENSG00000219280, ENSG00000253552, ENSG00000269590,
CSNK2A2, RBM28, DNAJC3, LOC101929566, ENSG00000186493, IER2, UBE2E2, AC109992.2, METTL22, RICTOR, AC103987.2, ENSG00000247872, ENSG00000178836, HELLS, ENSG00000272081, ADIG, EIF4EP4, THUMPD2, SYDE1, FOXI1, ZBTB4, ENSG00000272663, RN7SKP152, NHSL1, DDX5P1,
AC022893.2, MOCS2-DT, LINC01353, AC073314.1, ANAPC13, SNRPF-DT, FBXO31, DLX1, CACNB2, LOC101928450, TOB1, VILL, SND1, NAPSA, TAOK3, ENSG00000254010, UTP15, IL6ST-DT, RAB3GAP1, SNX25, BTBD10, INIP, TMEM132E, TPCN1, ENSG00000254013,
TMEM263, VMAC, ENSG00000224067, PYCR2, MIR3141, PI4KA, WTAPP1, SNHG26, ENSG00000230398, EPHX2, ENSG00000259924, ENSG00000254273, FNBP1, MKKS, ZNF282, DNAH11, AC018695.4, FBXO25, ENSG00000274116, LINC00339, ENSG00000243024, ENSG00000279201, SSBL5P, MTMR9, DOC2A,
HYAL3, LOXL1, ENSG00000263963, SOCS7, CETN3, LIMS1, CPXM1, DMPK, WLS, ENSG00000255734, GTF3C2-AS2, HCP5, CENPV, ENSG00000219891, TBC1D22A, LHX2, KLRC1, FBXO27, TEAD3, TMBIM4, AL049874.3, ENSG00000260565, ENSG00000253477, SEMA4A, CORO2B,
DECR1, ZNF892, TMEM128, PC, LY75-CD302, LINC02226, EVA1C, ERCC6L2, ENSG00000227753, NCF2, ENSG00000219491, LOC107986448, ENSG00000280138, INPP5B, MIR7-3HG, MMP20, AC026780.2, ENSG00000253919, ATMIN, ENSG00000266960, POM121L3P, LTN1, S100A1, PSAT1P3, FCHSD2,
PARK7, RSKR, PLPP5, ENSG00000282865, AC025754.1, LMNB2, AGAP1, ALG12, WNT9B, USP34, ZNF85, AQP1, TECR, ALCAM, RPL34P27, RPS24, PIGM, DHDDS, SPRY1, CENPB, G6PC3, ENSG00000218428, PRELID3B, AC010551.2, CHRNA1
